Organism: Homo sapiens
Source: miEAA, GO Annotations indirect mature

microRNAs (320):
hsa-miR-6720-5p, hsa-miR-26a-5p, hsa-miR-26b-5p, hsa-miR-302e, hsa-miR-192-5p, hsa-miR-6807-5p, hsa-miR-6861-5p, hsa-miR-542-3p, hsa-miR-30b-5p, hsa-let-7c-5p, hsa-miR-342-5p, hsa-miR-6077, hsa-miR-887-5p, hsa-miR-942-5p, hsa-let-7g-3p, hsa-miR-4651, hsa-let-7b-5p, hsa-miR-6894-5p, hsa-miR-6732-3p, hsa-miR-6858-3p, hsa-miR-298, hsa-miR-512-3p, hsa-miR-6819-5p, hsa-miR-4526, hsa-miR-466,
hsa-miR-4694-3p, hsa-miR-4476, hsa-miR-506-5p, hsa-miR-892c-3p, hsa-miR-193b-3p, hsa-miR-574-5p, hsa-miR-4659a-3p, hsa-miR-5089-5p, hsa-miR-328-3p, hsa-miR-302a-3p, hsa-miR-552-3p, hsa-miR-4639-3p, hsa-miR-4664-5p, hsa-miR-4330, hsa-miR-30d-5p, hsa-miR-5702, hsa-miR-564, hsa-miR-34b-5p, hsa-miR-4735-5p, hsa-miR-520e-3p, hsa-miR-143-5p, hsa-miR-153-3p, hsa-miR-6726-3p, hsa-miR-608, hsa-miR-519d-3p,
hsa-miR-5683, hsa-miR-1910-3p, hsa-miR-3658, hsa-miR-3689c, hsa-miR-6794-3p, hsa-miR-6849-3p, hsa-miR-6719-3p, hsa-miR-937-5p, hsa-miR-4465, hsa-miR-4640-5p, hsa-miR-340-5p, hsa-miR-526b-5p, hsa-miR-3686, hsa-miR-149-3p, hsa-miR-545-5p, hsa-miR-223-3p, hsa-miR-6883-5p, hsa-miR-6511a-5p, hsa-miR-620, hsa-miR-214-3p, hsa-miR-3714, hsa-miR-6508-3p, hsa-miR-887-3p, hsa-miR-203a-3p, hsa-miR-93-3p,
hsa-miR-125a-5p, hsa-miR-7-5p, hsa-miR-136-5p, hsa-miR-221-3p, hsa-miR-2681-5p, hsa-miR-4430, hsa-miR-302b-3p, hsa-miR-425-3p, hsa-miR-324-3p, hsa-miR-3910, hsa-miR-4668-5p, hsa-miR-4710, hsa-miR-197-3p, hsa-miR-6506-5p, hsa-miR-6512-3p, hsa-miR-744-5p, hsa-miR-146b-5p, hsa-miR-346, hsa-miR-452-5p, hsa-miR-4676-3p, hsa-miR-633, hsa-miR-590-5p, hsa-miR-1-3p, hsa-miR-6788-5p, hsa-let-7d-5p,
hsa-miR-4717-3p, hsa-miR-125b-5p, hsa-miR-4726-5p, hsa-miR-6794-5p, hsa-miR-1304-3p, hsa-miR-4731-3p, hsa-miR-4775, hsa-miR-3132, hsa-let-7g-5p, hsa-miR-4698, hsa-miR-31-5p, hsa-miR-30e-5p, hsa-miR-29b-3p, hsa-miR-549a-3p, hsa-miR-215-5p, hsa-miR-1306-5p, hsa-miR-4716-3p, hsa-miR-206, hsa-miR-4801, hsa-miR-455-3p, hsa-let-7a-5p, hsa-miR-302d-3p, hsa-miR-155-5p, hsa-miR-1249-5p, hsa-miR-145-5p,
hsa-miR-575, hsa-miR-625-5p, hsa-miR-548c-3p, hsa-miR-6805-5p, hsa-miR-20a-5p, hsa-miR-6797-5p, hsa-miR-3660, hsa-miR-6871-5p, hsa-miR-383-3p, hsa-miR-520a-3p, hsa-miR-186-3p, hsa-miR-1468-3p, hsa-miR-204-5p, hsa-miR-19a-3p, hsa-miR-6799-5p, hsa-miR-335-5p, hsa-miR-3913-5p, hsa-miR-5693, hsa-miR-4458, hsa-miR-495-5p, hsa-miR-10b-3p, hsa-miR-93-5p, hsa-miR-4738-3p, hsa-miR-6823-3p, hsa-miR-202-3p,
hsa-miR-6504-3p, hsa-miR-132-3p, hsa-miR-3689a-3p, hsa-miR-4789-3p, hsa-miR-1270, hsa-miR-4500, hsa-miR-30c-2-3p, hsa-miR-1827, hsa-miR-200c-3p, hsa-miR-499a-5p, hsa-miR-5589-3p, hsa-miR-21-5p, hsa-miR-8087, hsa-miR-146a-5p, hsa-miR-32-3p, hsa-miR-6785-5p, hsa-miR-3148, hsa-miR-19b-3p, hsa-miR-5698, hsa-miR-144-3p, hsa-miR-504-3p, hsa-miR-2114-3p, hsa-miR-506-3p, hsa-miR-124-3p, hsa-miR-1297,
hsa-miR-8065, hsa-miR-495-3p, hsa-miR-3652, hsa-miR-891a-3p, hsa-miR-4438, hsa-miR-98-5p, hsa-miR-449c-5p, hsa-miR-4703-3p, hsa-let-7i-5p, hsa-miR-3674, hsa-miR-3612, hsa-miR-630, hsa-miR-4768-3p, hsa-miR-143-3p, hsa-miR-590-3p, hsa-miR-4643, hsa-miR-372-3p, hsa-miR-181b-3p, hsa-miR-96-5p, hsa-miR-4728-5p, hsa-miR-6875-3p, hsa-miR-375-3p, hsa-miR-4531, hsa-miR-663a, hsa-miR-548v,
hsa-miR-4420, hsa-miR-6746-5p, hsa-miR-4717-5p, hsa-miR-6771-5p, hsa-miR-4676-5p, hsa-miR-185-5p, hsa-miR-1249-3p, hsa-miR-6513-5p, hsa-miR-624-3p, hsa-miR-6516-5p, hsa-miR-217-5p, hsa-miR-548g-3p, hsa-miR-3689b-3p, hsa-miR-4278, hsa-miR-5697, hsa-miR-6780a-5p, hsa-miR-181b-2-3p, hsa-miR-6717-5p, hsa-miR-6840-3p, hsa-miR-6737-5p, hsa-miR-1224-3p, hsa-miR-526b-3p, hsa-miR-15b-5p, hsa-miR-106a-5p, hsa-miR-4279,
hsa-miR-3202, hsa-miR-211-5p, hsa-miR-4680-3p, hsa-miR-650, hsa-miR-7106-5p, hsa-miR-628-5p, hsa-miR-4731-5p, hsa-miR-4659b-3p, hsa-miR-6853-5p, hsa-miR-146b-3p, hsa-miR-1200, hsa-miR-429, hsa-miR-330-5p, hsa-miR-3179, hsa-miR-653-5p, hsa-miR-450a-1-3p, hsa-miR-4432, hsa-miR-130a-3p, hsa-miR-574-3p, hsa-miR-619-5p, hsa-miR-30b-3p, hsa-miR-107, hsa-miR-302c-3p, hsa-let-7e-5p, hsa-miR-3126-5p,
hsa-miR-4802-3p, hsa-miR-383-5p, hsa-miR-423-3p, hsa-miR-1294, hsa-miR-373-3p, hsa-miR-34a-5p, hsa-miR-2682-5p, hsa-miR-20b-5p, hsa-let-7f-5p, hsa-miR-92a-3p, hsa-miR-139-3p, hsa-miR-5589-5p, hsa-miR-1226-3p, hsa-miR-520g-3p, hsa-miR-4433a-3p, hsa-miR-1229-5p, hsa-miR-6876-5p, hsa-miR-518a-5p, hsa-miR-187-3p, hsa-miR-520c-3p, hsa-miR-6812-5p, hsa-miR-8053, hsa-miR-320a-3p, hsa-miR-6779-5p, hsa-miR-181a-5p,
hsa-miR-520h, hsa-miR-24-3p, hsa-miR-4455, hsa-miR-6875-5p, hsa-miR-17-5p, hsa-miR-422a, hsa-miR-222-3p, hsa-miR-6747-5p, hsa-miR-3194-5p, hsa-miR-200b-3p, hsa-miR-378a-5p, hsa-miR-187-5p, hsa-miR-122-5p, hsa-miR-520d-3p, hsa-miR-6732-5p, hsa-miR-137-3p, hsa-miR-142-3p, hsa-miR-7151-3p, hsa-miR-6499-3p, hsa-miR-100-5p, hsa-miR-4452, hsa-miR-145-3p, hsa-miR-1288-5p, hsa-miR-106b-5p, hsa-miR-6890-5p,
hsa-miR-342-3p, hsa-miR-504-5p, hsa-miR-3122, hsa-miR-30a-5p, hsa-miR-205-5p, hsa-miR-30c-1-3p, hsa-miR-4743-5p, hsa-miR-675-5p, hsa-miR-877-3p, hsa-miR-29b-1-5p, hsa-miR-3135b, hsa-miR-1273h-5p, hsa-miR-520b-3p, hsa-miR-140-3p, hsa-miR-33a-5p, hsa-miR-4742-3p, hsa-miR-30c-5p, hsa-miR-186-5p, hsa-miR-197-5p, hsa-miR-22-3p

microRNA set: lipopolysaccharide-mediated signaling pathway (GO:0031663)
